Organism: Caenorhabditis elegans
Source: WormBase anatomy annotations

Genes expressed here (1):
- dig-1 (Mesocentin): WBPaper00028377

Structure: SM2L.paa
post-embryonic cell of pedigree SM2L.paa
Identifier: WBbt:0007321
Parent terms: is a post-embryonic cell
